regulation of gastric acid secretion
Macaca mulatta, Gene Ontology annotations

Any process that modulates the rate frequency or extent of gastric secretion. Gastric secretion is the regulated release of gastric acid (hydrochloric acid) by parietal or oxyntic cells during digestion.

Identifier: GO:0060453
Parent terms: is a regulation of digestive system process; is a regulation of secretion
Regulates: regulates gastric acid secretion
Child terms with annotated genes: negative regulation of gastric acid secretion (3); regulation of gastrin-induced gastric acid secretion (1)
Aspect: biological process
Evidence codes: IEA electronic annotation

Genes annotated directly (2):
- HIP1R (huntingtin interacting protein 1 related): involved in, IEA
- KCNQ1 (potassium voltage-gated channel subfamily Q member 1): involved in, IEA

Further genes annotated to more specific terms (3):
SCT, TFF2, PTGER3
